Disease: constitutional megaloblastic anemia with severe neurologic disease
Species: Homo sapiens
Database: GenCC gene-disease validity submissions
Identifier: MONDO:0013456

Genes (1):
- DHFR (dihydrofolate reductase): moderate (autosomal recessive, Ambry Genetics); strong (autosomal recessive, Labcorp Genetics (formerly Invitae)) PMID:118980 PMID:242054; definitive (autosomal recessive, G2P) PMID:21310276 PMID:21310277; strong (autosomal recessive, PanelApp Australia) PMID:21310276 PMID:21310277; 1 more
